Organism: Danio rerio
Source: Alliance of Genome Resources disease annotations
Evidence codes: IEA electronic annotation

Associated genes (19):
- hgfb (hepatocyte growth factor b): marker via orthology, IEA based on HGF (Hsa)
- il4 (interleukin 4): implicated via orthology, IEA based on IL4 (Hsa)
- met (MET proto-oncogene, receptor tyrosine kinase): marker via orthology, IEA based on MET (Hsa)
- ncam1b (neural cell adhesion molecule 1b): implicated via orthology, IEA based on NCAM1 (Hsa) | marker via orthology, IEA based on NCAM1 (Hsa)
- mki67 (marker of proliferation Ki-67): marker via orthology, IEA based on MKI67 (Hsa)
- mtap (methylthioadenosine phosphorylase): implicated via orthology, IEA based on MTAP (Hsa)
- ncam1a (neural cell adhesion molecule 1a): implicated via orthology, IEA based on NCAM1 (Hsa) | marker via orthology, IEA based on NCAM1 (Hsa)
- hgfa (hepatocyte growth factor a): marker via orthology, IEA based on HGF (Hsa)
- mgmt (O-6-methylguanine-DNA methyltransferase): marker via orthology, IEA based on MGMT (Hsa)
- ctps1a (CTP synthase 1a): marker via orthology, IEA based on CTPS1 (Hsa)
- il6 (interleukin 6 (interferon, beta 2)): marker via orthology, IEA based on IL6 (Hsa)
- faslg (Fas ligand (TNF superfamily, member 6)): marker via orthology, IEA based on FASLG (Hsa)
- asph (aspartate beta-hydroxylase): marker via orthology, IEA based on ASPH (Hsa)
- fscn1b (fascin actin-bundling protein 1b): marker via orthology, IEA based on FSCN1 (Hsa)
- fscn1a (fascin actin-bundling protein 1a): marker via orthology, IEA based on FSCN1 (Hsa)
- muc5d (mucin 5d): marker via orthology, IEA based on MUC5AC (Hsa)
- runx3 (RUNX family transcription factor 3): implicated via orthology, IEA based on RUNX3 (Hsa)
- ctps1b (CTP synthase 1b): marker via orthology, IEA based on CTPS1 (Hsa)
- mdm2 (MDM2 proto-oncogene): marker via orthology, IEA based on MDM2 (Hsa)

Further genes annotated to more specific terms (160):
abcc2, adrb2a, adrb2b, alox5a, alox5b.1, alox5b.2, alox5b.3, anxa2a, anxa2b, apc, apoa1a, apoa1b, apoba, apobb.1, apobb.2, apoea, apoeb, arid1aa, arid1ab, atg101, bap1, becn1, braf, cdkn2, cycsa,
cycsb, dact2, dre-mir-152, dre-mir-21-1, dre-mir-21-2, epoa, epob, epor, eslec, ezh2, fas, fgf2, foxp3a, foxp3b, gata6, gnas, gstm.1, gstm.2, gstp1.1, gstp1.2, hdac6, hsp90aa1.1, hsp90aa1.2, hsp90ab1, idh1,
idh2, il4r.1, ins, insb, kita, kitb, kmt2ca, kmt2cb, kras, krt5, krt8, lcn15, lectin, lrp1ba, lrp1bb, mir200b, mmp2, mmp9, mslna, mslnb, mthfr, muc2.1, nos2a, nos2b, notch1a,
notch1b, nr1h4, ogg1, osbp2a, osbp2b, osbpl7, panx2, pawr, pbrm1, pbrm1l, pir, ppiaa, ppiab, ppifa, ppp3ca, ppp3cb, prex2, prrg4, prss1, prss56, ptena, ptenb, ptgdsa, ptgdsb.2, ptgs2a,
ptgs2b, rac1a, rac1b, rassf8b, runx1, si:busm1-57f23.1, si:ch211-125e6.11, si:ch211-125e6.14, si:ch211-125e6.5, si:ch211-196f2.3, si:dkey-241l7.2, si:dkey-241l7.3, si:dkey-241l7.4, si:dkey-241l7.5, si:dkey-241l7.6, si:dkey-78a14.4, si:dkey-78a14.5, si:rp71-1f1.5, slc4a4a, slc4a4b, slc60a1a, slc60a1b, slc7a5, smad4a, smad4b,
socs3a, socs3b, sox17, sox2, tep1, tgfb1a, tgfb1b, tgfbr2a, tgfbr2b, thbs1a, thbs1b, tjp1a, tjp1b, tnca, tncb, tnfaip3, ttr, tymp, ugt1a4, ugt1a5, ugt1b1, ugt1b2, ugt1b3, ugt1b4, ugt1b5,
ugt1b7, wdhd1, wnt9a, xpo1a, xpo1b, zgc:101040, zgc:103601, zgc:153704, zgc:158846, zgc:172053

Disease: biliary tract benign neoplasm
A hepatobiliary benign neoplasm located in the biliary tract.
Identifier: DOID:0050625
Synonyms: biliary tract neoplasms; extrahepatic bile duct neoplasm; neoplasm of extrahepatic bile ducts; tumor of the extrahepatic bile duct
Parent terms: is a hepatobiliary benign neoplasm; is a biliary tract disease
Child terms with annotated genes: common bile duct neoplasm (10); Bile Duct Neoplasms (176)
